Cell type: Macrophage, Muscle
Species: Mus musculus
Database: CellMarker 2.0
Cell Ontology: CL:0000235
Papers: Reservoir of Fibroblasts Promotes Recovery From Limb Ischemia. Circulation 2020 (PMID 32820662) | Interleukin-36γ-producing macrophages drive IL-17-mediated fibrosis. Science immunology 2019 (PMID 31604843) | Age-related decline of interferon-gamma responses in macrophage impairs satellite cell proliferation and regeneration. Journal of cachexia, sarcopenia and muscle 2020 (PMID 32725722) | Computational reconstruction of the signalling networks surrounding implanted biomaterials from single-cell transcriptomics. Nature biomedical engineering 2021 (PMID 34341534) | Human and rat skeletal muscle single-nuclei multi-omic integrative analyses nominate causal cell types, regulatory elements, and SNPs for complex traits. Genome research 2021 (PMID 34815310) | Cell autonomous TGFβ signaling is essential for stem/progenitor cell recruitment into degenerative tendons. Stem cell reports 2021 (PMID 34822771) | Modulation of Monocyte-Driven Myositis in Alphavirus Infection Reveals a Role for CX 3 CR1 + Macrophages in Tissue Repair. mBio 2020 (PMID 32127460)
Tissue: Muscle
Condition: normal

Marker genes (8):
- Cd9 (CD9 antigen): experiment (PMID 31604843)
- Adgre1 (adhesion G protein-coupled receptor E1): reported as F4/80; experiment (PMID 32725722, 32820662, 34341534, 34822771)
- Cd14 (CD14 antigen): experiment (PMID 34341534)
- Cd74 (CD74 antigen (invariant polypeptide of major histocompatibility complex, class II antigen-associated)): experiment (PMID 31604843)
- Itgam (integrin alpha M): experiment (PMID 34341534)
- Ptprc (protein tyrosine phosphatase receptor type C): experiment (PMID 34815310)
- Mgl2 (macrophage galactose N-acetyl-galactosamine specific lectin 2): experiment (PMID 31604843)
- Fcgr1 (Fc receptor, IgG, high affinity I): reported as CD64; experiment (PMID 32127460, 32820662)
